Organism: Homo sapiens
Source: Enrichr library Rare Diseases AutoRIF Gene Lists
Set type: genes associated with a disease
Resource: https://amp.pharm.mssm.edu/geneshot/

Genes (27):
- ASMT (acetylserotonin O-methyltransferase)
- COL2A1 (collagen type II alpha 1 chain)
- ROR2 (ROR family WNT receptor 2)
- SOX11 (SRY-box transcription factor 11)
- FLNB (filamin B)
- ID4 (inhibitor of DNA binding 4)
- SLC35B2 (solute carrier family 35 member B2)
- SLCO5A1 (solute carrier organic anion transporter family member 5A1)
- BMPR1B (bone morphogenetic protein receptor type 1B)
- SULF1 (sulfatase 1)
- SOX4 (SRY-box transcription factor 4)
- VCX (variable charge X-linked)
- PALM (paralemmin)
- LMBR1 (limb development membrane protein 1)
- E2F3 (E2F transcription factor 3)
- STS (steroid sulfatase)
- SHOX (SHOX homeobox)
- ARSL (arylsulfatase L)
- GDF5 (growth differentiation factor 5)
- CDKAL1 (CDKAL1 threonylcarbamoyladenosine tRNA methylthiotransferase)
- SHH (sonic hedgehog signaling molecule)
- DVL1 (dishevelled segment polarity protein 1)
- NPR2 (natriuretic peptide receptor 2)
- MBOAT1 (membrane bound glycerophospholipid O-acyltransferase 1)
- WNT5A (Wnt family member 5A)
- FGFR3 (fibroblast growth factor receptor 3)
- DVL3 (dishevelled segment polarity protein 3)

Gene list: Mesomelia
